NONMMUG019857
Mus musculus, miEAA, NPInter precursor

microRNAs (2):
- mmu-mir-27a
- mmu-mir-27b
